Compound: Ramelteon
Species: Homo sapiens
Database: DSigDB
Evidence: text mining of abstracts

Genes named with it (2):
- TPM3 (tropomyosin 3): PMID 25084796, 22690618, 23632362, 24923230, 19966183, 22823866
- MTNR1B (melatonin receptor 1B): PMID 25084796, 20550024, 22690618, 23632362, 24923230, 19966183
